Disease: nuclear type mitochondrial complex I deficiency 5
Species: Rattus norvegicus
Database: Rat Genome Database disease ontology annotations
Description: A nuclear type mitochondrial complex I deficiency that has material basis in homozygous or compound heterozygous mutation in the NDUFS1 gene on chromosome 2q33.3.
Identifier: DOID:0112068
Synonyms: MC1DN5; NDUFS1-related condition
Parent terms: is a autosomal recessive disease; is a nuclear type mitochondrial complex I deficiency
Evidence codes: ISO sequence orthology

Genes annotated directly (1):
- Ndufs1 (NADH:ubiquinone oxidoreductase core subunit S1): ISO from OMIM; ISO from ClinVar PMID:11349233
